Organism: Homo sapiens
Source: Enrichr library Virus-Host PPI P-HIPSTer 2020
Set type: human proteins that interact, or are predicted to interact, with a virus or viral protein
Resource: http://phipster.org/

Genes (41):
APP ATM ATP1B1 BAG3 BRCA1 CD55 CD8A CDK2 CTNNB1 CUL1 CUL3 CXADR EGFR ELAVL1 ESR1 EZR GRB2 GSK3B HBM HSPA4 MSN NPM1 PLS3 POU2F1 PSMD1
RAD23B SFN SKP1 STAT3 SUMO2 TAP2 TERF2 TP53 TRIB3 UBC YWHAB YWHAE YWHAG YWHAH YWHAQ YWHAZ

Gene set: Echovirus E25 3D
